congenital disorder of deglycosylation
Mus musculus, Alliance of Genome Resources disease annotations

A carbohydrate metabolic disorder that is charactized mutations resulting in malfunction impacting the addition of glycans to proteins.

Identifier: DOID:0060991
Synonyms: congenital disorders of deglycosylation
Parent terms: is a carbohydrate metabolic disorder
Child terms with annotated genes: congenital disorder of deglycosylation 1 (1); congenital disorder of deglycosylation 2 (1)
Evidence codes: IEA electronic annotation

Associated genes (1):
- Ngly1 (N-glycanase 1): implicated via orthology, IEA based on ngly1 (Dre)

Further genes annotated to more specific terms (1):
- Man2c1 (mannosidase, alpha, class 2C, member 1)
